# dGTP catabolic process

Organism: Mus musculus
Source: Gene Ontology annotations
Aspect: biological process
Evidence codes: IBA biological aspect of ancestor; IEA electronic annotation; ISO sequence orthology; ISS sequence or structural similarity

The chemical reactions and pathways resulting in the breakdown of dGTP, guanosine triphosphate.

Genes annotated directly (2):
- Nudt15 (nudix hydrolase 15): involved in, ISS; IBA; IEA; ISO
- Samhd1 (SAM domain and HD domain, 1): involved in, ISS; IBA; IEA; ISO

Identifier: GO:0006203
Synonyms: dGTP breakdown; dGTP catabolism; dGTP degradation
Parent terms: is a purine deoxyribonucleotide catabolic process; is a deoxyribonucleoside triphosphate catabolic process; is a purine deoxyribonucleoside triphosphate catabolic process; is a dGTP metabolic process
